Organism: Homo sapiens
Source: DGIdb

Targets (4):
- CLK2 (CDC like kinase 2): inhibitor; GuideToPharmacology
- CLK4 (CDC like kinase 4): inhibitor; GuideToPharmacology
- CLK1 (CDC like kinase 1): inhibitor; GuideToPharmacology
- DYRK1A (dual specificity tyrosine phosphorylation regulated kinase 1A): inhibitor; GuideToPharmacology

Compound: ML315
